Gene set: PMC6996923-elife-46981-supp2.xlsx-PAX7 Up MYOG Up Vs OCT4-Column ID
Species: Homo sapiens
Database: Enrichr library Rummagene signatures
Study: PMC6996923
Set type: gene sets mined from supplementary tables of open-access papers
Resource: https://rummagene.com/

Labelled up (793):
CEP63, MOAP1, TLE5, MAGED2, ZC3H12C, AGO3, TOGARAM1, NDUFAF3, TANC2, ZBTB40, CEP112, CAMK2D, FOXO3, PARVA, SFT2D2, FRMPD1, KLHL13, TULP4, DDX39B, RHOB, FOXP1, ARHGEF12, IRF2BP2, PNMA8A, APBB3,
MFAP4, SLC12A2, NCS1, LRRC41, VPS37B, VGLL2, PDE10A, ATOH8, AP1M1, MARF1, MAP2K5, SEMA3C, IGFBP5, FAABTP, NUMA1, GPD1L, CLCN4, RALGAPA1, REV3L, ADCY9, CEP350, EIF4ENIF1, AOPEP, LRRC23, KAT6A,
TESK1, SNAP29, CUL9, TSPAN9, QTMAN, LNPK, HES6, CCND3, CTIF, ABAT, NKAIN4, NOG, DBNL, SORCS2, ARNT, KMT5A, VGLL3, RYR3, DENND4A, FYN, PAG1, SHD, CLHC1, TAPT1, HOXD8,
RGS16, SCRN3, RXRG, STIM2, TAS2R31, GSTM3, KLHDC1, SEC24B, KAT2B, CLCN5, GRK4, HECA, PARM1, NPEPPS, TEAD3, EPC1, BACH2, VGLL4, MVB12B, RAB40B, PGM5, CDH11, CTDSP2, BARX2, ZBTB18,
MBD5, FBXW8, MOB3C, CHIC2, NRBP2, CCDC174, GLRB, EYA4, PRDM2, SNAP25, PRRG3, HSPB1, CCDC184, ZMYND11, MYLK4, SMARCA2, HOXA10, TAS2R46, MICOS13, NUDT19, LZIC, SLC40A1, IL11RA, PRMT2, GFRA1,
FRS3, ZNF324, PDK2, GPSM1, TAGLN3, TIMP3, TBC1D12, ARHGEF3, SKP2, ZNF536, FBXL17, RBM20, PHF20L1, EPM2AIP1, NNT, MPPED2, FZD1, GGCX, ASH1L, TMEM170B, JAK2, CCDC8, LAMB2, RAB6D, PDGFA,
PI4KB, MED30, ATG2B, ANKRD50, ZNF654, ATP2B4, LENG1, PTPN21, RFTN2, TCEAL7, RIMS4, INO80B, PALM, DGCR6L, CDO1, DPP7, BRD10, WDR45, ENPP6, EOLA2, KLF12, PRR3, TMEM169, ZNF25, SPOCK2,
CHST1, ZBTB22, SYNE3, ZNF521, VPS28, PALLD, TMEM131L, FAM174A, TP53INP1, STARD13, SIX4, WIPF1, CDH7, EDN3, KDM5A, PITX2, PINK1, TTC32, CES2, BMPR1B, YIPF4, CCNG2, ROBO2, RBMS3, NFKB1,
SPG21, NR2F2, SMAD3, FAM171A2, TYK2, KLF2, OXSM, EOLA1, LMBRD2, FATE1, FBXO11, KLHDC10, NBEAL1, ERBB3, TMTC1, CHMP3, ZNF276, NRIP1, PWWP3A, TOM1L2, COG1, ZNF407, SNX29, LRCH4, ZNF438,
RAPSN, PABPC5, AGAP3, FOXK1, PLXNA2, USP30, GBF1, TANC1, TBX18, TAS2R19, CBX8, RARA, MAPK15, CSRNP2, TSPAN12, EPHB3, RUNX1T1, IL17D, ATP9A, TTYH2, CDC25B, CXCL14, AKAP13, FAM228B, ZNF446,
CCNI, DIPK2A, COL16A1, CLK4, AKAP9, SUSD6, ARID5B, PITRM1, SMPDL3A, FOXN2, DACT3, SCAPER, TAS2R33, TRAPPC2, NRK, SNPH, RNF103, PHYKPL, PPFIBP1, SAMD11, ADGRA3, COL25A1, NIN, PIK3CA, HOOK3,
ST7, GTF2IRD1, PC, ARHGEF2, TCF4, PDIK1L, WDR13, LIG4, MBNL2, BLCAP, TBC1D20, TP53BP2, ST6GALNAC5, TXNL4B, RAB40A, CRACD, SRR, KLHL22, RNF103-CHMP3, GOLGA1, DAZAP2, TCF12, PTOV1, SULT1C4, KREMEN1,
EYA1, SOS2, FBXL12, PDE4D, SERTAD2, LHFPL6, SAMTOR, ZNF148, MROH8, COL12A1, AGAP2, CDK5R1, CDON, RALGDS, TRMT10A, VLDLR, BACE1, NCOA1, ZC3H11A, TSC22D3, MAP4, PDGFD, XPA, MAPK8IP3, CPM,
PARP6, TBC1D10B, SENP7, GPSM2, EGR2, RXRB, MIDEAS, MICU2, RNF150, CDKN1C, EGR3, CCSER2, FAM110B, CCND2, LDLRAD3, FGF9, MCAM, PDZRN3, SYNPO, GAMT, SNX19, ZBTB10, NFIB, ILKAP, ZNF800,
OLFML2B, FSIP2, AZI2, LRATD1, LPAR4, ZNF112, LAMA2, BCHE, ZNF670, NUDT3, BPNT2, LRRC57, NFATC3, ZNF436, USP40, TMCC3, ANXA6, WHR1, RFLNB, PLEKHO1, SMTNL2, RB1, ATF6, EPHA3, SRPK2,
APC, INKA2, ARSJ, PYGO1, PHF2, HELQ, NICN1, ACSS2, FOXJ3, SEMA3B, ARHGEF7, DCLK2, PDGFC, GPR155, CCNL1, TAS2R30, PLCXD2, ZSWIM8, CSRNP3, SLF2, COMMD3-BMI1, ABCC9, PCDHGB6, TMTC2, ZNF853,
TAS2R43, EFCAB7, BCL11B, TARS3, PLXNB2, TCAF1, CHD3, SH3PXD2A, ZFPM2, TBC1D19, RGMB, MTSS2, TTC3, RREB1, ZNF189, SAMD5, LNPEP, GPX7, EVI5L, PCBP4, CASS4, ZEB2, CEP85L, TNS1, VEGFB,
TSEN34, ZNF316, PNRC1, VAMP2, RHOBTB3, SPRY1, CYTH1, HES1, CAPN6, TRIM44, MPRIP, CCDC22, NFYC, TGFBR2, PABPC4L, TSTD2, GADD45A, CDK14, FRMD4B, NKIRAS2, PTPDC1, TAS2R45, NANOS1, FASTK, POLK,
OPHN1, ZNF251, IGF2, MACROD1, SOX6, CDH15, WARS2, PPM1F, JMJD4, OCA2, DXO, DYRK1B, GIT2, SLIT2, DNAAF9, KDM1B, SMTNL1, AKNAD1, APPBP2, ATAD2B, ZBED6, GLIPR2, JUNB, SYTL3, RPL13,
GSTM2, PHC2, CLEC16A, RTL8C, TRIM69, SOX8, COL2A1, VPS9D1, FER, SLITRK4, CBX4, PRR5, FBXO10, ZBTB17, MED13, FGFR4, NADK2, CYS1, IER2, TAS2R50, CNKSR3, PIK3R1, WDR5B, HEYL, TNFSF4,
PEX11B, RBFOX2, ZNF516, PCGF5, ZFYVE16, CACFD1, SGCA, ZHX1, ULK2, ZNF704, CLASP1, FCHO2, CCDC92, HOXD9, UBE3B, MYO9A, FAM13B, NPHP3, BCL7A, TRIM62, EXPH5, BTN2A3P, RAB6A, NFKBIL1, TNC,
SMAD9, NDST4, LONP2, TADA2B, SMAP2, PCDHB2, ADAMTS1, BTN2A2, RRAGD, TXNDC11, NOTUM, DGCR6, MAN2A2, ZNF184, GAL3ST4, HIP1R, ARHGAP10, KIF16B, RUFY3, WRNIP1, FAM204A, PCGF3, IRGQ, USP38, SNX29P2,
ZC2HC1A, OBSL1, SEC31A, MTSS1, ADGRL3, RTL6, CHST11, DOP1A, PTPRM, MAX, RNF169, NR4A1, KCNMA1, ATP11B, BTG2, MSRB3, EGR1, AKT1, KCTD18, KLHL21, CPLANE1, PPP3CA, NDN, MACO1, ASB8,
TPPP3, DENND5B, RAB22A, EIF1, UBXN6, FAM120B, PARP16, TSPYL4, CSPG4, TMEM108, AGPAT3, USP11, BMI1, RRAGB, TMEM119, RAB40AL, ZNF324B, TAS2R20, KCNJ11, KANK4, ZBTB47, ZBTB5, EBF4, ATP7A, ZC3H11B,
TULP3, RAB6C, FGFRL1, ZNF641, PPP1R14C, ST6GAL2, PER1, TAMALIN, PHLDB2, WDR47, QKI, RHOBTB1, MBD1, MUS81, TMEM117, PDS5B, MXI1, BTN2A1, PIK3C3, ASXL1, GREM2, FKBP15, SEPTIN5, IL1RAPL2, DOCK9,
UBOX5, LRFN5, HOXA7, FCHSD2, CXXC4, AMIGO1, KLHL20, NXPH2, CPQ, SLC9A9, MEX3B, MACIR, MET, RRP8, NCKAP5L, TGFB2, USP20, YJU2B, ZEB1, ALPK1, RC3H2, TTBK2, NNAT, LRCH1, TSHZ3,
ERCC4, HOXA9, IDH2, ALDH5A1, SULT1C3, MAMSTR, ZSCAN2, ZNF821, LRRN3, MID1, EEF2K, IL10RB, MEGF10, BCDIN3D, KBTBD2, KDM3A, HABP4, MTHFD2L, ZKSCAN1, KIFAP3, MUSK, FYTTD1, SYNE1, YAF2, AP5S1,
ST8SIA2, NAV3, HDAC6, KCNN3, TRO, VSTM4, LYRM2, TTLL7, FGF10, LZTS1, VIM, GZF1, PPP1R15A, GPC1, AKAP4, TEAD1, PPP1R3E, SMARCD3, TSHZ1, MBTPS2, AFF4, AMOTL2, FHL3, LMF1, NCALD,
LRP5, ERGIC1, PTGR3, GATM, ARPP21, ALDH1A1, SIX1, PTPRD, PROX1, DNAJC12, PDLIM3, KLHL29, TAS2R36, LZTR1, TRIO, ACVR2A, TMEM175, EYA2, OLFML2A, MTERF2, USP47, ITM2A, CELF2, MEGF9, PEG10,
TNIK, DACT1, SPEG, SCMH1, MEOX1, SDCCAG8, AFAP1, CITED1, BMPR2, ZSWIM6, RP9, MYOD1, KCNH2, FAM161B, EVI5, CARD19, ADAMTS9, USE1, PHC3, BTG1, MIMS2, RNF157, SUPT7L, RTL8B, NEDD4L,
ASXL3, CBFA2T2, MXD4, TBC1D13, RELA, SERTAD3, RTL8A, PLAGL1, SSPN, CUEDC1, COMMD3, PITX3, MAN1A2, PKNOX2, TET2, SLC24A3, ARHGEF17, FHIP2B, KATNAL1, TACC1, RIOX2, KAZALD1, CACNA2D4, SESN3, CALCOCO1,
ZCCHC24, IGDCC4, FARP2, CAPN7, SPATS2L, KANSL1L, KLHL8, BAZ1A, SLC38A6, USP3, GPATCH11, SMC5, HOMER2, SHC2, HCFC2, MTFR1L, H1-0, PALMD
